Organism: Homo sapiens
Source: Harmonizome dataset GO Biological Process Annotations 2025
Set type: biological process
Association: gene-biological process associations from curated gene annotations
Measurement: association by literature curation

Genes (8):
ABI2, ATF4, BFSP1, EPHA2, PROX1, WNT5B, WNT7A, WNT7B

Set: lens fiber cell development
The process whose specific outcome is the progression of a lens fiber cell over time, from its formation to the mature structure. Cell development does not include the steps involved in committing a cell to a lens fiber cell fate. A lens fiber cell is any of the elongated, tightly packed cells that make up the bulk of the mature lens in a camera-type eye. (Gene Ontology, GO_0070307)
Link: http://amigo.geneontology.org/amigo/term/GO:0070307
